PMC5216996-oncotarget-07-48011-s003.docx-0-Genes Up-Regulated In Notch High PCas And Induced Or Repressed By Notch2 In PC3 And Or LNCaP Cells
Homo sapiens, Enrichr library Rummagene signatures

Study: PMC5216996
Set type: gene sets mined from supplementary tables of open-access papers
Resource: https://rummagene.com/

Labelled up (50):
EPAS1, ABCC4, ISL1, TNFAIP2, ITGB4, H1-2, ANP32E, CAV1, ASPA, KLK1, PYCR1, CBS, KRT15, GDF15, MUC4, AOX1, SNAI2, MAP3K8, IER3, AHNAK2, ARHGEF2, CXCL6, GREB1, CAV2, RND3,
DUSP2, NOTCH3, TNC, ROBO1, ID1, CLGN, VWA5A, ZFP36L1, IGFBP4, STOM, HES1, OAT, ITGA3, PLAU, CGREF1, KLF5, MIPEP, TFF3, HOXC6, CXCL5, TUBB2A, HEPH, BHLHE40, ADGRG6, IL18
